GO term: regulation of calcium ion transmembrane transport
Species: Canis lupus familiaris
Database: Gene Ontology annotations
Description: Any process that modulates the frequency, rate or extent of calcium ion transmembrane transport.
Identifier: GO:1903169
Synonyms: regulation of calcium ion membrane transport; regulation of transmembrane calcium transport
Parent terms: is a regulation of calcium ion transport; is a regulation of monoatomic cation transmembrane transport
Regulates: regulates calcium ion transmembrane transport
Child terms with annotated genes: regulation of calcium ion transport into cytosol (2); regulation of release of sequestered calcium ion into cytosol (30); regulation of calcium import into the mitochondrion (4); regulation of calcium ion transmembrane transport via high voltage-gated calcium channel (4); negative regulation of calcium ion transmembrane transport (6); positive regulation of calcium ion transmembrane transport (18); regulation of calcium ion import across plasma membrane (2)
Aspect: biological process
Evidence codes: IEA electronic annotation

Genes annotated directly (2):
- HRC (histidine rich calcium binding protein): involved in, IEA
- ATP1B1 (ATPase Na+/K+ transporting subunit beta 1): involved in, IEA

Further genes annotated to more specific terms (43):
A0A8I3PNY6, AFG3L2, AKAP6, ASPH, CACNA2D1, CACNG1, CACNG6, CASQ1, CASQ2, CAV1, CBARP, CD19, CXCL10, CXCL11, CXCR3, DIAPH1, DRD1, F2, F2R, F2RL3, FKBP1A, FKBP1B, GPER1, GRM6, KCNK16,
LOC119880472, MCUB, NPSR1, P2RX4, PDPK1, PLCG1, PLN, PRNP, PTK2B, RYR2, SELENON, SESTD1, SNCA, SPG7, SRI, TRDN, UBASH3B, UCP2
